# antigen binding

Organism: Homo sapiens
Source: miEAA, miRPathDB GO Molecular function mature

microRNAs (1):
- hsa-miR-6810-5p
